# oligopeptidase activity

Organism: Drosophila melanogaster
Source: Gene Ontology annotations
Aspect: molecular function
Evidence codes: IBA biological aspect of ancestor

Catalysis of the hydrolysis of a peptide bond in an oligopeptide, i.e. a molecule containing a small number (2 to 20) of amino acid residues connected by peptide bonds.

Genes annotated directly (2):
- CG2528 (uncharacterized protein): enables, IBA
- CG5355 (uncharacterized protein): enables, IBA

Identifier: GO:0070012
Parent terms: is a endopeptidase activity
